wing vein L4
Drosophila melanogaster, FlyBase phenotype annotations (phenotypic class, or the anatomical structure affected)

The fourth most anterior longitudinal vein of the wing blade.

Identifier: FBbt:00004762
Synonyms: media 1; median vein; wing vein M1
Parent terms: is a longitudinal vein

Genes whose perturbation gives this phenotype (59):
- aos (argos): aos<hs.PSa> PMID:8026629
- ast (asteroid): ast<1> PMID:17247151
- cg (combgap): cg<1> PMID:10976041; cg<1> PMID:10976042; cg<1> PMID:28305413
- ci (cubitus interruptus): ci<1> PMID:7705626; ci<W> PMID:10976041; ci<W> PMID:10976042; 11 more
- cnk (connector enhancer of ksr): cnk<unspecified> (somatic clone) PMID:9927462; cnk<unspecified> (somatic clone) PMID:12702686
- csw (corkscrew): csw<lf> (maternal effect) PMID:11014820
- cv (crossveinless): cv<1> PMID:15711536
- cv-c (crossveinless c): cv-c<c>
- dbr (debra): dbr<EP9> (somatic clone) PMID:12791275
- Delta (delta): Delta<3> PMID:15539484; Delta<M3> PMID:9169839; Delta<M1> PMID:9169839
- dpp (decapentaplegic): dpp<s8> (distal) PMID:9056776; dpp<s4> (distal) PMID:9056776; dpp<d6> PMID:10769238; 8 more
- Dr (Drop): Dr<Δ68> (dorsal, somatic clone) PMID:11546743
- E(Egfr)B56 (Enhancer of Egfr B56): E(Egfr)B56<B56> PMID:9383058
- Egfr (Epidermal growth factor receptor): Egfr<f1> (heat sensitive) PMID:10331978; Egfr<t1> (heat sensitive) PMID:10331978; Egfr<f11> PMID:10089881; 6 more
- elA (elbow A): elA<1> PMID:9175495
- en (engrailed): en<1> PMID:9655800; en<54> PMID:9655800; en<59> PMID:10976042; 1 more
- fng (fringe): fng<35UZ-1> PMID:7954826
- fu (fused): fu<1> PMID:10976059; fu<1> PMID:10375526; fu<1> PMID:9093856; 10 more
- gbb (glass bottom boat): gbb<1> (distal) PMID:9636086; gbb<4> (distal) PMID:9636086; gbb<2> PMID:10353905; 6 more
- H (Hairless): H<C24> PMID:9383058; H<WA> PMID:38790181; H<2> PMID:19174465; 5 more
- hh (hedgehog): hh<AC> (somatic clone) PMID:10619433
- kn (knot): kn<KN3> (cell non-autonomous, somatic clone) PMID:9383063; kn<+m5> PMID:10375526; kn<col-1> (somatic clone) PMID:12183378; 8 more
- Lg (Large): Lg<1>
- M(3)80 (Minute (3) 80): M(3)80<1> (heat sensitive) PMID:6795082
- Mad (Mothers against dpp): Mad<apg>
- Med (Medea): Med<15> PMID:9502722; Med<13> PMID:9502722
- N (Notch): N<AX1682> PMID:21486924; N<Ax-M2> PMID:28305413; N<Ax-E2> PMID:18809725; 6 more
- nac (neuronally altered carbohydrate): Gfr<Gfr-1> (heat sensitive) PMID:16344471; Gfr<Gfr-2> PMID:16344471
- nub (nubbin): nub<1> PMID:9326622; nub<2> PMID:9326622
- ptc (patched): ptc<N15> (somatic clone) PMID:12702686; ptc<Q67> (ectopic, somatic clone) PMID:12702686; ptc<P83> (ectopic, somatic clone) PMID:12702686; 4 more
- pur1 (purine requiring): pur1<2>; pur1<1>
- r (rudimentary): r<58a>
- Ras85D (Ras oncogene at 85D): Ras85D<R68Q> PMID:21858158
- rasp (rasp): rasp<M82> (somatic clone) PMID:11748147
- rho (rhomboid): rho<ve-1> PMID:7883070; rho<ve-1> PMID:16174741; rho<ve-1> PMID:16299391; 9 more
- rl (rolled): rl<1> PMID:11262240; rl<1> PMID:20386724; rl<1> PMID:24643257; 3 more
- S (Star): S<X155> (germline clone) PMID:10331978
- sax (saxophone): sax<5> (somatic clone) PMID:19620392
- sbb (scribbler): sbb<6> (somatic clone) PMID:11092812
- Shc (SHC-adaptor protein): Shc<BG> (distal, maternal effect) PMID:10882065
- shf (shifted): shf<2>; shf<2> PMID:22383891; shf<ov>; 2 more
- shi (shibire): shi<1> PMID:10704384
- smo (smoothened): smo<3> (somatic clone) PMID:12702686; smo<3> (ectopic, somatic clone) PMID:12702686
- sog (short gastrulation): sog<EP12> PMID:9012523; sog<EP11> PMID:9012523; sog<EP7> PMID:12835400; 5 more
- Sos (Son of sevenless): Sos<unspecified> (somatic clone) PMID:12702686
- sotv (sister of tout-velu): sotv<1.8.1> (somatic clone) PMID:15056609
- std (staroid): std<1> (heat sensitive)
- Su(dx) (Suppressor of deltex): Su(dx)<sp> (heat sensitive) PMID:9832525
- svr (silver): svr<poi> PMID:16556608; svr<1> PMID:16556608
- svs (shortened veins): svs<1>
- Taf1 (TBP-associated factor 1): Taf1<XS-2232> PMID:10655500; Taf1<EP421> PMID:10655500
- tkv (thickveins): tkv<7> PMID:22949619; tkv<7> (distal) PMID:9056776; tkv<1> (distal) PMID:9056776
- ttv (tout-velu): ttv<02055> (somatic clone) PMID:15056609
- Vein-dominant (Vein dominant): Vein-dominant<1>
- vli (veins longitudinally shortened): vli<1>
- vn (vein): vn<C221> PMID:9383058; vn<1>; vn<1> PMID:8806825; 7 more
- Vno (Vein off): Vno<1> PMID:28305413; Vno<1>
- vvl (ventral veins lacking): vvl<sep> PMID:7588073
- Zw10 (Zeste-white 10): Zw10<abe>
